# L-aspartate dehydrogenase [NAD(P)+] activity

Organism: Danio rerio
Source: Gene Ontology annotations
Aspect: molecular function
Evidence codes: IEA electronic annotation

Catalysis of the reaction: Catalysis of the reaction: L-aspartate + NAD(P)+ + H2O = oxaloacetate + NH4+ + NADPH + H+.

Genes annotated directly (1):
- aspdh (aspartate dehydrogenase domain containing): enables, IEA

Identifier: GO:0033735
Parent terms: is a amino-acid dehydrogenase [NAD(P)+] activity
